Gene set: TG(22:4(7Z,10Z,13Z,16Z)/16:0/22:4(7Z,10Z,13Z,16Z))
Species: Homo sapiens
Database: Harmonizome dataset HMDB Metabolites of Enzymes
Link: http://www.hmdb.ca/metabolites/HMDB54658
Set type: metabolite
Association: protein-metabolite associations by manual literature curation
Measurement: association by literature curation

Genes (34):
- CEL (carboxyl ester lipase)
- LPL (lipoprotein lipase)
- LIPC (lipase C, hepatic type)
- PLB1 (phospholipase B1)
- CPT1A (carnitine palmitoyltransferase 1A)
- APOA5 (apolipoprotein A5)
- CPT1B (carnitine palmitoyltransferase 1B)
- CPT2 (carnitine palmitoyltransferase 2)
- PNLIPRP2 (pancreatic lipase related protein 2 (gene/pseudogene))
- APOC3 (apolipoprotein C3)
- P4HB (prolyl 4-hydroxylase subunit beta)
- DGAT1 (diacylglycerol O-acyltransferase 1)
- MOGAT2 (monoacylglycerol O-acyltransferase 2)
- PNPLA4 (patatin like domain 4, phospholipase and triacylglycerol lipase)
- PNLIP (pancreatic lipase)
- APOA4 (apolipoprotein A4)
- APOE (apolipoprotein E)
- MOGAT3 (monoacylglycerol O-acyltransferase 3)
- APOA1 (apolipoprotein A1)
- LIPG (lipase G, endothelial type)
- PNPLA3 (patatin like domain 3, 1-acylglycerol-3-phosphate O-acyltransferase)
- CES1 (carboxylesterase 1)
- DGAT2 (diacylglycerol O-acyltransferase 2)
- LIPA (lipase A, lysosomal acid type)
- LIPE (lipase E, hormone sensitive type)
- PNLIPRP1 (pancreatic lipase related protein 1)
- MGLL (monoglyceride lipase)
- APOB (apolipoprotein B)
- LIPF (lipase F, gastric type)
- MTTP (microsomal triglyceride transfer protein)
- MOGAT1 (monoacylglycerol O-acyltransferase 1)
- CETP (cholesteryl ester transfer protein)
- CD36 (CD36 molecule (CD36 blood group))
- SLC27A1 (solute carrier family 27 member 1)
